Organism: Homo sapiens
Source: miEAA, GO Annotations indirect mature

microRNAs (50):
hsa-miR-1203 hsa-miR-6844 hsa-miR-193b-3p hsa-miR-30e-3p hsa-let-7g-3p hsa-miR-365b-3p hsa-miR-4282 hsa-miR-511-5p hsa-miR-493-5p hsa-miR-4711-3p hsa-miR-590-3p hsa-miR-6830-3p hsa-miR-1303 hsa-miR-6131 hsa-miR-30c-5p hsa-miR-182-5p hsa-let-7b-5p hsa-miR-423-3p hsa-miR-331-3p hsa-miR-365a-3p hsa-miR-4477a hsa-miR-4744 hsa-miR-4487 hsa-miR-6083 hsa-miR-6832-5p
hsa-miR-5011-5p hsa-miR-615-3p hsa-miR-16-5p hsa-miR-3123 hsa-miR-106b-3p hsa-miR-93-5p hsa-miR-592 hsa-miR-6886-3p hsa-miR-324-3p hsa-miR-6758-5p hsa-miR-3674 hsa-let-7c-3p hsa-miR-15b-5p hsa-let-7a-2-3p hsa-miR-26b-5p hsa-miR-548m hsa-miR-938 hsa-miR-196b-3p hsa-miR-190a-3p hsa-miR-4732-5p hsa-miR-3925-5p hsa-miR-106b-5p hsa-miR-4509 hsa-miR-4799-5p hsa-miR-6856-5p

microRNA set: iron-sulfur cluster binding (GO:0051536)
